# holoprosencephaly

Organism: Mus musculus
Source: Rat Genome Database disease ontology annotations
Evidence codes: IAGP association of genotype and phenotype; IEP expression pattern; IMP mutant phenotype; ISO sequence orthology

A congenital nervous system abnormality characterized by failed or incomplete separation of the forebrain early in gestation; it is accompanied by a spectrum of characteristic craniofacial anomalies.

Genes annotated directly (28):
- Creb1 (cAMP responsive element binding protein 1): IEP PMID:18338389
- Foxh1 (forkhead box H1): ISO from ClinVar PMID:18538293
- Fgf8 (fibroblast growth factor 8): ISO from ClinVar PMID:18596921
- Fgfr1 (fibroblast growth factor receptor 1): ISO from ClinVar PMID:12627230
- Disp1 (dispatched RND transporter family member 1): ISO from ClinVar PMID:25741868
- Nodal (nodal growth differentiation factor): ISO from ClinVar PMID:19064609; ISO from CTD PMID:23264560
- Zic2 (zinc finger protein of the cerebellum 2): IMP PMID:18617531; ISO from ClinVar PMID:11285244; ISO PMID:22847929; 1 more
- Pgap1 (post-GPI attachment to proteins 1): IAGP from MouseDO
- Twsg1 (twisted gastrulation BMP signaling modulator 1): ISO from CTD PMID:15013800
- Ptch1 (patched 1): ISO PMID:11941477; ISO from ClinVar PMID:25741868
- Arid1a (AT-rich interaction domain 1A): ISO from ClinVar PMID:25741868
- Cdon (cell adhesion associated, oncogene regulated): ISO from ClinVar PMID:20301702
- Shh (sonic hedgehog signaling molecule): ISO PMID:10441331; ISO from ClinVar PMID:10479723; ISO PMID:11919111; 2 more | treatment, IEP PMID:18338389
- Sufu (SUFU negative regulator of hedgehog signaling): ISO from ClinVar PMID:24728327
- Boc (BOC cell adhesion associated, oncogene regulated): ISO from ClinVar PMID:28677295
- Pign (phosphatidylinositol glycan anchor biosynthesis, class N): IAGP from MouseDO
- Six3 (sine oculis-related homeobox 3): ISO from CTD PMID:10369266; ISO from ClinVar PMID:10369266; ISO PMID:10369266; 1 more
- Nosip (nitric oxide synthase interacting protein): IAGP from MouseDO
- Gas1 (growth arrest specific 1): ISO from CTD PMID:17525797
- Dll1 (delta like canonical Notch ligand 1): ISO from ClinVar PMID:28492532
- Cripto (cripto, EGF-CFC family member): ISO from CTD PMID:12073012
- Tgif1 (TGFB-induced factor homeobox 1): ISO from ClinVar; ISO PMID:10835638; ISO from CTD PMID:16705179
- Nptn (neuroplastin): ISO from ClinVar PMID:25741868
- Lama5 (laminin, alpha 5): ISO from ClinVar PMID:25741868
- Chd7 (chromodomain helicase DNA binding protein 7): ISO from ClinVar PMID:25741868
- Cc2d2a (coiled-coil and C2 domain containing 2A): ISO from ClinVar PMID:16199547
- Tubb3 (tubulin, beta 3 class III): ISO from ClinVar PMID:25741868
- Gli2 (GLI-Kruppel family member GLI2): ISO from ClinVar PMID:25741868; ISO from CTD PMID:27585885

Genes annotated directly: ISO from ClinVar (4):
Kmt2d Matn4 Cacna1c Stag2

Further genes annotated to more specific terms (11):
Cep290, Cnot1, Gpkow, Lama1, Nsd1, Pkd2, Plch1, Pomt2, Prrx1, Trappc10, Trp53bp2

Identifier: DOID:4621
Synonyms: alobar holoprosencephalies; alobar holoprosencephaly; arhinencephalies; Arhinencephaly; DeMyer sequence; Holoprosencephalies
Parent terms: is a chromosomal disease; is a syndrome; is a congenital nervous system abnormality; is a Agenesis of Corpus Callosum; is a Multiple Abnormalities; is a Craniofacial Abnormalities
Child terms with annotated genes: agnathia-otocephaly complex (3); chromosome 1q41-q42 deletion syndrome (3); Holoprosencephaly 13, X-linked (1); holoprosencephaly 12 (1); holoprosencephaly 2 (2); holoprosencephaly 9 (5); holoprosencephaly 3 (1); holoprosencephaly 7 (2); holoprosencephaly 11 (1); holoprosencephaly 5 (1); holoprosencephaly 4 (1); holoprosencephaly 1 (1); X-linked Microhydranencephaly (1); Holoprosencephaly 14 (1); Holoprosencephaly, Ectrodactyly, and Bilateral Cleft Lip/Palate (1); Holoprosencephaly 10 (2)
